L-isoleucine:2-oxoglutarate transaminase activity
Bos taurus, Gene Ontology annotations

Catalysis of the reaction: L-isoleucine + 2-oxoglutarate = (S)-3-methyl-2-oxopentanoate + L-glutamate.

Identifier: GO:0052656
Synonyms: L-isoleucine aminotransferase activity; L-isoleucine-2-oxoglutarate transaminase activity
Parent terms: is a branched-chain-amino-acid:2-oxoglutarate transaminase activity
Aspect: molecular function
Evidence codes: IBA biological aspect of ancestor; IEA electronic annotation; ISS sequence or structural similarity

Genes annotated directly (2):
- LOC785193 (branched-chain-amino-acid aminotransferase, cytosolic-like): enables, IBA
- BCAT2 (branched chain amino acid transaminase 2): enables, ISS; IBA; IEA
